GO term: meiotic spindle checkpoint signaling
Species: Schizosaccharomyces pombe
Database: Gene Ontology annotations
Description: A signal transduction process that contributes to a cell cycle checkpoint that delays the metaphase/anaphase transition of a meiotic nuclear division until the spindle is correctly assembled and that the chromosomes are attached to the spindle.
Identifier: GO:0044779
Synonyms: intracellular signal transduction involved in meiotic spindle checkpoint; intracellular signal transduction pathway involved in meiotic spindle checkpoint; intracellular signaling cascade involved in meiotic spindle checkpoint; intracellular signaling pathway involved in meiotic spindle checkpoint; meiotic spindle checkpoint
Parent terms: is a spindle checkpoint signaling; is a meiotic cell cycle checkpoint signaling; is a negative regulation of metaphase/anaphase transition of meiotic cell cycle
Child terms with annotated genes: meiotic spindle assembly checkpoint signaling (5)
Aspect: biological process
Evidence codes: IEA electronic annotation

Genes annotated directly (1):
- ark1 (aurora kinase): involved in, IEA

Further genes annotated to more specific terms (4):
mph1 bub1 spc7 mad2
